Organism: Xenopus laevis
Source: Alliance of Genome Resources disease annotations
Evidence codes: IEA electronic annotation

Associated genes (3):
- dnah11.L (dynein axonemal heavy chain 11 L homeolog): implicated via orthology, IEA based on DNAH11 (Hsa)
- dnah5.L (dynein axonemal heavy chain 5 L homeolog): implicated via orthology, IEA based on DNAH5 (Hsa)
- mbl2.L (mannose binding lectin 2 L homeolog): implicated via orthology, IEA based on MBL2 (Hsa)

Disease: Kartagener syndrome
A primary ciliary dyskinesia that is characterized by sinusitis, bronchiectasis and situs inversus with dextrocardia resulting from dysfunction of the cilia during embryologic development.
Identifier: DOID:0050144
Synonyms: dextrocardia, bronchiectasis, and sinusitis; immotile cilia syndrome, Kartagener type; Kartagener's syndrome; Kartagener's Triad; Kartageners syndrome; Kartageners triad
Parent terms: is a Respiratory System Abnormalities; is a primary ciliary dyskinesia; is a bronchiectasis; is a dextrocardia
